Organism: Mus musculus
Source: miEAA, miRPathDB GO Biological process mature

microRNAs (1):
- mmu-miR-16-5p

microRNA set: positive regulation of organelle assembly
